GO term: death receptor activity
Species: Macaca mulatta
Database: Gene Ontology annotations
Description: Combining with an extracellular messenger (called a death ligand), and transmitting the signal from one side of the plasma membrane to the other to initiate apoptotic or necrotic cell death.
Identifier: GO:0005035
Parent terms: is a transmembrane signaling receptor activity
Child terms with annotated genes: tumor necrosis factor receptor activity (7); TRAIL receptor activity (1)
Aspect: molecular function
Evidence codes: IBA biological aspect of ancestor; IEA electronic annotation

Genes annotated directly (3):
- TNFRSF10B (TNF receptor superfamily member 10b): enables, IEA
- TNFRSF10A (TNF receptor superfamily member 10a): enables, IEA
- NGFR (nerve growth factor receptor): enables, IBA; IEA

Further genes annotated to more specific terms (7):
- EDA2R (ectodysplasin A2 receptor)
- FAS (Fas cell surface death receptor)
- TNFRSF11A (TNF receptor superfamily member 11a)
- TNFRSF18 (TNF receptor superfamily member 18)
- TNFRSF1A (TNF receptor superfamily member 1A)
- TNFRSF1B (TNF receptor superfamily member 1B)
- TNFRSF4 (TNF receptor superfamily member 4)
